vacuole organization
Arabidopsis thaliana, Gene Ontology annotations

A process that is carried out at the cellular level which results in the assembly, arrangement of constituent parts, or disassembly of a vacuole.

Identifier: GO:0007033
Synonyms: vacuole organisation
Parent terms: is a organelle organization
Child terms with annotated genes: lytic vacuole organization (5); vacuole fusion (3); autophagosome organization (50); protein storage vacuole organization (10)
Aspect: biological process
Evidence codes: IBA biological aspect of ancestor; IEA electronic annotation; IGI genetic interaction; IMP mutant phenotype; TAS traceable author statement

Genes annotated directly (23):
- AHA10 (autoinhibited H[+]-ATPase isoform 10): acts upstream of or within, IMP PMID:15695592
- AMSH3 (associated molecule with the SH3 domain of STAM 3): acts upstream of or within, IMP PMID:20543027
- ARA7 (Ras-related small GTP-binding family protein): involved in, IMP PMID:24824487
- AT1G15130 (Endosomal targeting BRO1-like domain-containing protein): involved in, IMP PMID:26324913; IMP PMID:26342016
- AT1G77220 (organic solute transporter ostalpha protein (DUF300)): acts upstream of or within, IGI with LAZ1 PMID:29288738
- AT2G01690 (ARM repeat superfamily protein): acts upstream of or within, IMP PMID:29884680
- AT2G28390 (SAND family protein): involved in, IMP PMID:24824487
- AT5G04920 (EAP30/Vps36 family protein): acts upstream of or within, IMP PMID:27879389
- ATVPS33 (Sec1/munc18-like (SM) proteins superfamily): acts upstream of or within, TAS PMID:12589039
- BIN2 (Protein kinase superfamily protein): involved in, IMP PMID:36648110
- EMB2754 (Vacuolar sorting protein 39): involved in, IMP PMID:29463724; IBA
- FAB1A (1-phosphatidylinositol-3-phosphate 5-kinase FAB1A): acts upstream of or within, IGI with FAB1A PMID:19846542 | involved in, IBA; IEA
- FAB1B (phosphatidylinositol-4-phosphate 5-kinase family protein): acts upstream of or within, IGI with FAB1A PMID:19846542 | involved in, IBA; IEA
- GPT1 (glucose 6-phosphate/phosphate translocator 1): acts upstream of or within, IMP PMID:15722468
- GRV2 (DNAJ heat shock N-terminal domain-containing protein): acts upstream of or within, IMP PMID:17971043
- LAZ1 (organic solute transporter ostalpha protein (DUF300)): acts upstream of or within, IGI with AT1G77220 PMID:29288738
- LDOX (leucoanthocyanidin dioxygenase): acts upstream of or within, IMP PMID:12940955
- RAB7B (RAB GTPase homolog G3F): involved in, IMP PMID:24824487
- SKD1 (AAA-type ATPase family protein): acts upstream of or within, IMP PMID:20663085 | involved in, IBA
- SPI (BEACH-DOMAIN HOMOLOG A1): acts upstream of or within, IMP PMID:19392685
- VAMP727 (vesicle-associated membrane protein 727): acts upstream of or within, IMP PMID:18984676 | involved in, IBA
- VCL1 (vacuoleless1 (VCL1)): acts upstream of or within, TAS PMID:12589039 | involved in, IMP PMID:11702788; IEA
- VPS11 (vacuolar protein sorting 11): acts upstream of or within, TAS PMID:12589039 | involved in, IBA

Genes annotated directly: involved in, IBA (4):
- FAB1D (FORMS APLOID AND BINUCLEATE CELLS 1A)
- AT4G02660 (Beige/BEACH and WD40 domain-containing protein)
- FAB1C (FORMS APLOID AND BINUCLEATE CELLS 1C)
- AT1G12470 (zinc ion binding protein)

Further genes annotated to more specific terms (66):
- AT3G18770 (Autophagy-related protein 13)
- ATG3 (autophagy 3 (APG3))
- AT4G09580 (SNARE associated Golgi protein family)
- APG7 (ThiF family protein)
- ATG8F (Ubiquitin-like superfamily protein)
- AT5G43930 (Transducin family protein / WD-40 repeat family protein)
- G18F (autophagy 18 F-like protein)
- VTI1B (Vesicle transport v-SNARE family protein)
- AtATG18a (Transducin/WD40 repeat-like superfamily protein)
- AT2G44140 (Peptidase family C54 protein)
- ATG18G (autophagy 18 G-like protein)
- MYB81 (myb domain protein 81)
- ATG8D (Ubiquitin-like superfamily protein)
- ATG8B (Ubiquitin-like superfamily protein)
- delta-ADR (delta-adaptin)
- ATG18B (autophagy 18 B-like protein)
- AT1G04140 (Transducin family protein / WD-40 repeat family protein)
- PAT2 (protein affected trafficking 2)
- MYB65 (myb domain protein 65)
- ATI1 (mesoderm induction early response protein)
- ATG6 (AUTOPHAGY 6)
- ATG2
- ATG12A (Ubiquitin-like superfamily protein)
- AT1G49180 (protein kinase family protein)
- BI1 (BAX inhibitor 1)
- ATG8C (Ubiquitin-like superfamily protein)
- AT2G32760 (UV radiation resistance-associated protein)
- APG9 (autophagy 9 (APG9))
- MYB33 (myb domain protein 33)
- ATG8G (Ubiquitin-like superfamily protein)
- VAMP726 (vesicle-associated membrane protein 726)
- AT3G50590 (Transducin/WD40 repeat-like superfamily protein)
- AT5G52330 (TRAF-like superfamily protein)
- AT2G17990 (polyamine-modulated factor 1-binding protein)
- AT4G17790 (SNARE associated Golgi protein family)
- ATYKT62 (Synaptobrevin family protein)
- AT1G71940 (SNARE associated Golgi protein family)
- APG8A (Ubiquitin-like superfamily protein)
- ATG13 (Autophagy-related protein 13)
- VAMP724 (vesicle-associated membrane protein 724)
- AT3G59950 (Peptidase family C54 protein)
- YKT61 (SNARE-like superfamily protein)
- APG12B (Ubiquitin-like superfamily protein)
- APG5 (autophagy protein Apg5 family)
- AT5G50230 (Transducin/WD40 repeat-like superfamily protein)
- AT5G40450 (A-kinase anchor-like protein)
- ATG8E (AUTOPHAGY 8E)
- AT4G30790 (autophagy-like protein)
- VPS34 (vacuolar protein sorting 34)
- ATG8H (Ubiquitin-like superfamily protein)
- ATG18D (autophagy 18 D-like protein)
- AT1G04300 (TRAF-like superfamily protein)
- SGR4 (Vesicle transport v-SNARE family protein)
- AT3G61960 (Protein kinase superfamily protein)
- ATG18H (autophagy 18h-like protein)
- G18E (autophagy-related protein 18E)
- ATG10 (autophagocytosis-associated family protein)
- AT5G01075 (Glycosyl hydrolase family 35 protein)
- MYB120 (myb domain protein 120)
- AT5G66930 (meiotically up-regulated protein)
- ATG18C (autophagy-like protein)
- AT5G43560 (TRAF-like superfamily protein)
- ATI2 (mesoderm induction early response protein)
- APG8H (Ubiquitin-like superfamily protein)
- MYB97 (myb domain protein 97)
- MYB101 (myb domain protein 101)
